positive regulation of Notch signaling pathway involved in heart induction (GO:0035481)
Homo sapiens, miEAA, GO Annotations indirect mature

microRNAs (51):
hsa-miR-1185-2-3p, hsa-miR-122b-5p, hsa-miR-1245a, hsa-miR-1287-5p, hsa-miR-142-5p, hsa-miR-145-5p, hsa-miR-146a-5p, hsa-miR-217-5p, hsa-miR-218-2-3p, hsa-miR-218-5p, hsa-miR-219a-5p, hsa-miR-25-3p, hsa-miR-299-5p, hsa-miR-29a-3p, hsa-miR-3135b, hsa-miR-3140-3p, hsa-miR-330-3p, hsa-miR-335-5p, hsa-miR-342-5p, hsa-miR-3606-5p, hsa-miR-377-3p, hsa-miR-423-3p, hsa-miR-4327, hsa-miR-4445-5p, hsa-miR-4731-3p,
hsa-miR-4782-3p, hsa-miR-4801, hsa-miR-508-3p, hsa-miR-514a-3p, hsa-miR-514b-3p, hsa-miR-520d-5p, hsa-miR-524-5p, hsa-miR-548aa, hsa-miR-548ap-3p, hsa-miR-548as-3p, hsa-miR-548at-3p, hsa-miR-548at-5p, hsa-miR-548ay-3p, hsa-miR-548t-3p, hsa-miR-5590-3p, hsa-miR-561-3p, hsa-miR-636, hsa-miR-6766-3p, hsa-miR-6835-3p, hsa-miR-6844, hsa-miR-6885-3p, hsa-miR-8062, hsa-miR-8079, hsa-miR-8084, hsa-miR-876-3p,
hsa-miR-921
